Organism: Caenorhabditis elegans
Source: Gene Ontology annotations
Aspect: biological process
Evidence codes: IBA biological aspect of ancestor; IEA electronic annotation; IGI genetic interaction; IMP mutant phenotype

Genes annotated directly (5):
- chk-1 (Serine/threonine-protein kinase chk-1): involved in, IMP PMID:16549501; IEA
- hpr-17 (uncharacterized protein): involved in, IBA
- lrr-1 (PIF1/LRR1 pleckstrin homology domain-containing protein): involved in, IGI with atl-1 PMID:20978077; IGI with chk-1 PMID:20978077; IMP PMID:20978077
- sel-13 (Zinc finger protein 830): involved in, IBA
- tres-1 (Treslin STD domain-containing protein): involved in, IEA

GO term: mitotic DNA replication checkpoint signaling
A signal transduction process that contributes to a mitotic DNA replication checkpoint.
Identifier: GO:0033314
Synonyms: mitotic cell cycle DNA replication checkpoint; mitotic DNA replication checkpoint; S-M checkpoint; S-M DNA replication checkpoint; signal transduction involved in S-M checkpoint
Parent terms: is a DNA replication checkpoint signaling; is a mitotic DNA integrity checkpoint signaling; is a mitotic G2/M transition checkpoint
